# PMC3564263-msb201265-s7.xls-Up-regulated genes-Response To Stress

Organism: Homo sapiens
Source: Enrichr library Rummagene signatures
Set type: gene sets mined from supplementary tables of open-access papers
Resource: https://rummagene.com/

Labelled up (18):
- ABL2 (ABL proto-oncogene 2, non-receptor tyrosine kinase)
- CDK9 (cyclin dependent kinase 9)
- CDKL4 (cyclin dependent kinase like 4)
- GADD45A (growth arrest and DNA damage inducible alpha)
- GADD45B (growth arrest and DNA damage inducible beta)
- GADD45G (growth arrest and DNA damage inducible gamma)
- HSPA2 (heat shock protein family A (Hsp70) member 2)
- HSPB1 (heat shock protein family B (small) member 1)
- JAK2 (Janus kinase 2)
- NFAT5 (nuclear factor of activated T cells 5)
- NFE2L2 (NFE2 like bZIP transcription factor 2)
- NFE2L3 (NFE2 like bZIP transcription factor 3)
- NR4A2 (nuclear receptor subfamily 4 group A member 2)
- PHF21A (PHD finger protein 21A)
- PPP3CB (protein phosphatase 3 catalytic subunit beta)
- RAF1 (Raf-1 proto-oncogene, serine/threonine kinase)
- TACR3 (tachykinin receptor 3)
- TESK2 (testis associated actin remodelling kinase 2)

Study: PMC3564263
